Organism: Homo sapiens
Source: Gene Ontology annotations
Aspect: molecular function
Evidence codes: IBA biological aspect of ancestor; IDA direct assay; IEA electronic annotation; IPI physical interaction; NAS non-traceable author statement

Genes annotated directly (9):
- CCNT1 (cyclin T1): enables, IEA
- NCBP2 (nuclear cap binding protein subunit 2): enables, IDA PMID:26382858
- RBM7 (RNA binding motif protein 7): enables, IDA PMID:25852104
- HNRNPU (heterogeneous nuclear ribonucleoprotein U): enables, IDA PMID:22325991
- CDK9 (cyclin dependent kinase 9): enables, IEA
- HEXIM2 (HEXIM P-TEFb complex subunit 2): enables, IDA PMID:15713662; IEA
- TOE1 (target of EGR1, exonuclease): enables, IDA PMID:28092684; IBA
- GEMIN5 (gem nuclear organelle associated protein 5): enables, IDA PMID:16857593
- HEXIM1 (HEXIM P-TEFb complex subunit 1): enables, IDA PMID:14580347; IEA

Genes annotated directly: enables, IBA (4):
- MEPCE (methylphosphate capping enzyme)
- RBMXL2 (RBMX like 2)
- RBMXL3 (RBMX like 3)
- SNRNP35 (small nuclear ribonucleoprotein U11/U12 subunit 35)

Complexes and other annotated entities (6):
- Alternative nuclear cap-binding complex: enables, IPI PMID:26382858
- Positive transcription elongation factor B, CDK9-cyclinT1 complex: enables, IDA PMID:16109376
- Integrator core complex: enables, NAS PMID:32647223
- Nuclear cap-binding complex: enables, IDA PMID:10786834
- Sm complex: enables, NAS PMID:15564372
- Integrator-PP2A complex: enables, NAS PMID:32647223

Further genes annotated to more specific terms (59):
RO60, RBM22, SART3, C9orf78, SNU13, EFTUD2, LSM11, PRPF31, Homo sapiens (human) HSALNT0098818, LOC105370614, LOC100132062, LOC124902190, ENO1-AS1, LSM2, LOC105375683, COIL, LINC00265, CCNT2, LOC105377596, CELF3, LOC124906134, USP2-AS1, EIF5A, METTL16, Homo sapiens (human) non-protein coding lnc-HM13-3:1,
Homo sapiens (human) non-coding RNA, C1RL-AS1, LOC124904972, LSM4, PRPF4, LSM7, Homo sapiens (human) ncRNA, SNRPB2, LOC124903091, SF3B3, RBM41, TUT1, SNRPA1, LOC107986337, LINC02580, ISG20, LOC107986528, SNRNP70, ATP1A1-AS1, RNPC3, SNRPD3, LSM8, CYP1B1-AS1, LARP7, Homo sapiens (human) HSALNT0143440,
DDX39B, PRPF8, LSM3, SNRPA, Homo sapiens (human) novel transcript, LSM10, LOC124903931, DDX21, LOC105370088

GO term: snRNA binding
Binding to a small nuclear RNA (snRNA).
Identifier: GO:0017069
Synonyms: small nuclear RNA binding
Parent terms: is a RNA binding
Child terms with annotated genes: U6 snRNA binding (18); U1 snRNA binding (6); U2 snRNA binding (6); U4 snRNA binding (26); U4atac snRNA binding (4); U5 snRNA binding (3); U6atac snRNA binding (1); U12 snRNA binding (2); U7 snRNA binding (3); 7SK snRNA binding (9)
